Relations of Homo sapiens LRRC28 in MSigDB transcription factor motif sets, through Pathway Commons

LRRC28 has its expression controlled by ELK1; SPI1.